Organism: Homo sapiens
Source: miEAA, NPInter mature

microRNAs (11):
hsa-miR-328-3p, hsa-miR-331-3p, hsa-miR-93-3p, hsa-miR-652-3p, hsa-miR-505-3p, hsa-miR-181b-3p, hsa-miR-204-3p, hsa-miR-100-5p, hsa-miR-615-3p, hsa-miR-23b-3p, hsa-miR-769-3p

microRNA set: HIST2H4B
